TG(14:0/20:2n6/20:3(5Z,8Z,11Z))
Homo sapiens, Harmonizome dataset HMDB Metabolites of Enzymes

Link: http://www.hmdb.ca/metabolites/HMDB42583
Set type: metabolite
Association: protein-metabolite associations by manual literature curation
Measurement: association by literature curation

Genes (34):
APOA1, APOA4, APOA5, APOB, APOC3, APOE, CD36, CEL, CES1, CETP, CPT1A, CPT1B, CPT2, DGAT1, DGAT2, LIPA, LIPC, LIPE, LIPF, LIPG, LPL, MGLL, MOGAT1, MOGAT2, MOGAT3,
MTTP, P4HB, PLB1, PNLIP, PNLIPRP1, PNLIPRP2, PNPLA3, PNPLA4, SLC27A1
